GO term: tube development
Species: Homo sapiens
Database: Gene Ontology annotations
Description: The process whose specific outcome is the progression of a tube over time, from its initial formation to a mature structure. Epithelial and endothelial tubes transport gases, liquids and cells from one site to another and form the basic structure of many organs and tissues including lung and trachea, kidney, the mammary gland, the vascular system and the gastrointestinal and urinary-genital tracts.
Identifier: GO:0035295
Parent terms: is a anatomical structure development; part of multicellular organism development
Child terms with annotated genes: neural tube development (60); respiratory tube development (66); embryonic heart tube development (56); tube morphogenesis (406); metanephric part of ureteric bud development (4); digestive tract development (78); oviduct development (2); semicircular canal development (4); paramesonephric duct development (3); renal tubule development (63); otic vesicle development (7); proximal convoluted tubule segment 2 development (1); collecting duct development (11); mesonephric tubule development (57); metanephric tubule development (18); nephric duct development (9); ureter development (9); seminiferous tubule development (4); epididymis development (2)
Aspect: biological process
Further genes annotated only to more specific terms: 520
Evidence codes: IEA electronic annotation; ISS sequence or structural similarity; TAS traceable author statement

Genes annotated directly (2):
- GLI2 (GLI family zinc finger 2): involved in, ISS
- ITGB3 (integrin subunit beta 3): involved in, TAS PMID:19267251

Genes annotated directly: involved in, IEA (11):
- ADGRG1 (adhesion G protein-coupled receptor G1)
- BMPER (BMP binding endothelial regulator)
- PLXNA2 (plexin A2)
- PLXNA4 (plexin A4)
- PROX1 (prospero homeobox 1)
- PROX2 (prospero homeobox 2)
- ROBO1 (roundabout guidance receptor 1)
- ROBO2 (roundabout guidance receptor 2)
- ROBO3 (roundabout guidance receptor 3)
- SALL1 (spalt like transcription factor 1)
- SHH (sonic hedgehog signaling molecule)
